Organism: Saccharomyces cerevisiae S288C
Source: Gene Ontology annotations
Aspect: biological process
Evidence codes: IBA biological aspect of ancestor; IEA electronic annotation; IGI genetic interaction; IMP mutant phenotype

Genes annotated directly (11):
- HPR1 (Hpr1p): involved in, IMP PMID:17537816
- SUB2 (ATP-dependent RNA helicase SUB2): involved in, IMP PMID:17537816
- THO2 (Tho2p): involved in, IMP PMID:17537816
- SET2 (histone methyltransferase SET2): acts upstream of or within, IMP PMID:35263330
- SEN1 (DNA/RNA helicase SEN1): involved in, IGI with SPT4, RAD7 PMID:27179024; IGI with RAD26, RAD7 PMID:27179024; IGI with RAD7 PMID:27179024
- THP1 (Thp1p): involved in, IMP PMID:17537816
- YRA1 (RNA-binding protein YRA1): involved in, IMP PMID:17537816
- SAC3 (Sac3p): involved in, IMP PMID:17537816
- RPB9 (DNA-directed RNA polymerase II core subunit RPB9): involved in, IGI with RAD16 PMID:17030604; IGI with RAD26 PMID:17030604; IBA
- RAD26 (DNA-dependent ATPase RAD26): acts upstream of or within, IMP (part of DNA repair) PMID:32690696 | involved in, IGI with RPB9 PMID:17023424; IGI with RAD26 PMID:17023424; IMP PMID:7957102; IBA; 1 more
- RAD28 (Rad28p): involved in, IEA; IBA

GO term: transcription-coupled nucleotide-excision repair
The nucleotide-excision repair process that carries out preferential repair of DNA lesions on the actively transcribed strand of the DNA duplex. In addition, the transcription-coupled nucleotide-excision repair pathway is required for the recognition and repair of a small subset of lesions that are not recognized by the global genome nucleotide excision repair pathway.
Identifier: GO:0006283
Synonyms: TC-NER; transcription-coupled NER; transcription-coupled repair
Parent terms: is a nucleotide-excision repair
